Set: Sulindac
Species: Homo sapiens
Database: Harmonizome dataset HMDB Metabolites of Enzymes
Description: A monocarboxylic acid that is 1-benzylidene-1H-indene which is substituted at positions 2, 3, and 5 by methyl, carboxymethyl, and fluorine respectively, and in which the phenyl group of the benzylidene moiety is substituted at the para position by a methylsulfinyl group. It is a prodrug for the corresponding sulfide, a non-steroidal anti-inflammatory drug, used particularly in the treatment of acute and chronic inflammatory conditions. (Chemical Entities of Biological Interest Ontology, CHEBI_9352)
Link: http://www.hmdb.ca/metabolites/HMDB14743
Set type: metabolite
Association: protein-metabolite associations by manual literature curation
Measurement: association by literature curation

Genes (9):
PTGS2, CYP1A1, MAPK3, CYP1A2, PPARD, AKR1B1, PTGS1, PTGDR2, SLC22A6
